# myelofibrosis

Organism: Homo sapiens
Source: DISEASES (Jensen lab), knowledge channel; confidence from 1 to 5

A myeloid neoplasm that is located in the bone marrow which results in bone marrow being replaced by fibrous (scar) tissue.

Genes annotated directly: confidence 5, MedlinePlus (6):
- CALR (calreticulin)
- IDH1 (isocitrate dehydrogenase (NADP(+)) 1)
- IDH2 (isocitrate dehydrogenase (NADP(+)) 2)
- JAK2 (Janus kinase 2)
- MPL (MPL proto-oncogene, thrombopoietin receptor)
- TET2 (tet methylcytosine dioxygenase 2)

Identifier: DOID:4971
Synonyms: Agnogenic Myeloid Metaplasia; agnogenic myeloid metaplasias; aleukemic myelosis; bone marrow fibroses; Bone Marrow Fibrosis; Chronic Idiopathic Myelofibrosis
Parent terms: is a myeloid neoplasm
